Endonucleolytic Clvg in ITS1 to Sep SSU-rRNA Fm 5.8S rRNA and LSU-rRNA Fm Tricistronic rRNA Trans (GO:0000447)
Homo sapiens, Enrichr library GO Biological Process 2026

Set type: genes annotated to a Gene Ontology biological process
Resource: http://www.geneontology.org/

Genes (9):
NOP9, ABT1, NOP14, KRI1, RPS21, RRS1, UTP20, RCL1, RPP40
